Organism: Mus musculus
Source: Enrichr library MGI Mammalian Phenotype 2017
Set type: genes associated with a phenotype

Genes (10):
- Asph (aspartate-beta-hydroxylase)
- Casq2 (calsequestrin 2)
- Des (desmin)
- Fkbp1b (FK506 binding protein 1b)
- Gja1 (gap junction protein, alpha 1)
- Kcne3 (potassium voltage-gated channel, Isk-related subfamily, gene 3)
- Rapgef4 (Rap guanine nucleotide exchange factor (GEF) 4)
- Ryr2 (ryanodine receptor 2, cardiac)
- Scn5a (sodium channel, voltage-gated, type V, alpha)
- Tbx5 (T-box 5)

Set: MP:0008950 ventricular tachycardia
